Organism: Homo sapiens
Source: miEAA, miRWalk GO mature

microRNAs (87):
- hsa-let-7b-5p
- hsa-miR-1-3p
- hsa-miR-100-5p
- hsa-miR-101-3p
- hsa-miR-103a-3p
- hsa-miR-106b-3p
- hsa-miR-106b-5p
- hsa-miR-10a-5p
- hsa-miR-122-5p
- hsa-miR-1226-3p
- hsa-miR-1229-3p
- hsa-miR-124-3p
- hsa-miR-125b-5p
- hsa-miR-126-3p
- hsa-miR-1260b
- hsa-miR-128-3p
- hsa-miR-1296-5p
- hsa-miR-1307-3p
- hsa-miR-132-3p
- hsa-miR-145-5p
- hsa-miR-146a-5p
- hsa-miR-148b-3p
- hsa-miR-150-5p
- hsa-miR-153-3p
- hsa-miR-155-5p
- hsa-miR-16-5p
- hsa-miR-17-5p
- hsa-miR-181a-5p
- hsa-miR-181b-5p
- hsa-miR-183-5p
- hsa-miR-18a-3p
- hsa-miR-18a-5p
- hsa-miR-192-5p
- hsa-miR-193b-3p
- hsa-miR-196b-5p
- hsa-miR-197-3p
- hsa-miR-19a-3p
- hsa-miR-200c-3p
- hsa-miR-205-5p
- hsa-miR-20a-5p
- hsa-miR-21-5p
- hsa-miR-215-5p
- hsa-miR-222-3p
- hsa-miR-224-5p
- hsa-miR-23a-3p
- hsa-miR-25-3p
- hsa-miR-26a-5p
- hsa-miR-26b-5p
- hsa-miR-27a-3p
- hsa-miR-296-3p
- hsa-miR-30a-5p
- hsa-miR-30b-5p
- hsa-miR-30c-2-3p
- hsa-miR-30c-5p
- hsa-miR-30d-5p
- hsa-miR-32-5p
- hsa-miR-320a-3p
- hsa-miR-331-3p
- hsa-miR-335-5p
- hsa-miR-342-3p
- hsa-miR-346
- hsa-miR-34a-5p
- hsa-miR-34c-5p
- hsa-miR-375-3p
- hsa-miR-377-3p
- hsa-miR-378a-3p
- hsa-miR-409-3p
- hsa-miR-423-3p
- hsa-miR-423-5p
- hsa-miR-424-5p
- hsa-miR-425-5p
- hsa-miR-455-3p
- hsa-miR-484
- hsa-miR-505-3p
- hsa-miR-562
- hsa-miR-615-3p
- hsa-miR-7-5p
- hsa-miR-744-5p
- hsa-miR-769-3p
- hsa-miR-877-3p
- hsa-miR-877-5p
- hsa-miR-9-5p
- hsa-miR-92a-3p
- hsa-miR-92b-3p
- hsa-miR-93-3p
- hsa-miR-93-5p
- hsa-miR-98-5p

microRNA set: GO0030426 growth cone
